FOXD3 (forkhead box D3)
Homo sapiens, ChEA3 tissue library, retina

Content: genes co-expressed with the factor in samples of this tissue

Co-expressed genes (300):
CFD, S100A4, CLDN7, RHOV, SERPINB5, SCARA5, PDE1A, PKP3, STAT5A, FZD10, GJB3, RP11-748H22.1, ANXA8, TRIM29, MSLN, LGALS9B, PLAAT2, SLPI, PSCA, MTND3P1, FOXN1, POU2AF2, IGHV1OR15-4, RP11-361C13.1, RP11-736N17.9,
VAMP8, BST2, RAP2CP1, ATP5MC1P6, HOXA10-HOXA9, MRPS35P3, EPGN, RP11-775A1.2, RP3-406C18.1, RP11-313M3.1, S100P, SSU72L4, MAGEB6, AKAP8P1, KCNK15, MISP, ALPP, PRSS21, OSBPL5, RP11-470B22.1, EVPLL, TLX3, GJB5, PAGE1, PTGES,
AQP3, RP11-144G6.13, C11orf86, HOXA11, ALPI, CT83, MAGEB2, ASS1, PCSK9, RP11-433C9.3, RP11-263F14.3, HOXC11, MAGEA3, AC092570.1, PRR23A, EPPK1, ALPG, HOXA13, CPS1, ENPP7, MAGEA6, SLC12A3, TESC, CH507-9B2.2, RP11-599B13.9,
ASS1P1, EN2, CTC-295J13.3, PASD1, SPINK6, RPL18P13, RP11-350O14.18, RPS24P17, RP1-4G17.5, RP1-85D24.1, HOXA10, ART1, AC087762.1, B3GNT3, MYZAP, RP11-597M17.3, GDA, H2AC19, DUSP9, CH17-38B12.4, CCN5, LAMC3, SOX17, H2AJ, ABCC2,
RP11-666O2.4, TPT1P12, FOXC1, SVEP1, CAPG, RP11-460N20.3, MSLNL, AVPI1, SNX18P2, TMEM238, LY6K, RP11-589M2.1, HOXC10, TNFSF9, HPDL, SSU72P6, RP1-27C22.1, CALHM3, ELF3, RRM1, HOXC13, RNY4P13, H3C15, H3C14, PMM2P1,
IGHE, H3C13, NDRG1, MCRIP2P1, OOSP1P1, TFRC, PZP, RP11-155N3.4, RP11-471M2.4, AL022344.2, NPY4R2, BAG1, TMEM45B, NPY4R, FA2H, ANGPTL5, SLC25A24P1, EIF1P4, OTULINL, PTMAP4, RP11-718M20.5, GLP2R, PNKDP1, AC006130.4, DNPH1,
MYPN, MAGEA9, OXCT1, GAL, MAGEB17, SLC27A2, AC009133.22, AC016577.1, C19orf33, DDIT4, NKX2-3, MFSD12, RP11-810P12.1, OAS1, RP11-762N20.1, NXPE2, PITX1, STUM, H4C9, DNMT3L, ECEL1P3, ZFHX3, FBLN1, CTD-2138O14.1, RASSF5,
CTB-159G17.4, WBP1LP12, FGL1, IMPA2, H3C4, CDA, VIT, CBY3, SLC7A5P2, SLC43A3, IGFL1P1, H3C10, RHOG, SAPCD2P3, AGFG2, HOXA6, TEKTIP1, SAMD9, RP11-495P10.4, RP11-712L6.8, KLF5, RNF223, SNRPCP5, GCHFR, CD70,
PRAC2, CTD-2139B15.1, HOXC5, NPNT, AVPR2, SRMS, TNS4, CYCSP41, H4C14, ZBTB45P2, RP5-996D20.3, RP11-864G5.8, HMX3, ESRP2, RP1-169K13.3, RP11-726G23.2, SACK1A, AC010184.1, DLX3, RPS2P25, H2AC12, RNF225, NDUFC2, CD24P2, ECEL1P1,
GPR87, CTD-2509G16.1, COL4A6, H4C11, PGAP2, ANKRD60, MAGEA12, ZNF831, HYAL1, MBNL3, PLA2G4A, H1-1, RP1-142F18.2, SBK3, TSC22D3, TMPRSS3, UBE2DNL, PRTN3, SMIM10, PRR25, RP11-448K10.1, BIK, RP13-766D20.1, RNF182, EHF,
RERG, SPINK13, SSTR1, EVPL, IFITM1, RP3-363L9.1, LENG9, CTD-3222D19.2, CTC-429P9.4, FGFBP1, FOXL2, PC, KAZALD1, GPATCH4, SPTSSA, ALOX12B, H3C9P, PRX, OSR2, H3C8, WRNIP1, CTD-2015B23.2, RP11-259G18.1, RP11-298A10.2, RP11-495P10.9,
OR51R1P, PDHA1, HRCT1, H2AC15, RBBP8NL, GALM, PRPS2, VTI1BP4, BMP5, HNRNPA1P33, GKN2, GATA2, AC005559.3, GPD1L, RP11-348A7.1, IGHV1-58, RP11-286B5.1, PTK6, SEC14L4, PERP, CARD10, HTATIP2, SCNN1A, KCNK1, CTD-2165H16.3
